# Cholesterol metabolism with Bloch and Kandutsch Russell pathways

Organism: Homo sapiens
Source: Harmonizome dataset WikiPathways Pathways 2024
Set type: pathway
Association: protein-pathway associations from curated pathways
Measurement: association by literature curation

Genes (47):
- MVD (mevalonate diphosphate decarboxylase)
- SQLE (squalene epoxidase)
- NR1H2 (nuclear receptor subfamily 1 group H member 2)
- ACSL1 (acyl-CoA synthetase long chain family member 1)
- SREBF1 (sterol regulatory element binding transcription factor 1)
- ACSL3 (acyl-CoA synthetase long chain family member 3)
- CYP46A1 (cytochrome P450 family 46 subfamily A member 1)
- PMVK (phosphomevalonate kinase)
- ABCA1 (ATP binding cassette subfamily A member 1)
- CH25H (cholesterol 25-hydroxylase)
- ELOVL3 (ELOVL fatty acid elongase 3)
- SC5D (sterol-C5-desaturase)
- MVK (mevalonate kinase)
- DHCR7 (7-dehydrocholesterol reductase)
- ACAT2 (acetyl-CoA acetyltransferase 2)
- HMGCS2 (3-hydroxy-3-methylglutaryl-CoA synthase 2)
- ELOVL2 (ELOVL fatty acid elongase 2)
- NR1H3 (nuclear receptor subfamily 1 group H member 3)
- ACOT2 (acyl-CoA thioesterase 2)
- HSD17B7 (hydroxysteroid 17-beta dehydrogenase 7)
- EBP (EBP cholestenol delta-isomerase)
- GGPS1 (geranylgeranyl diphosphate synthase 1)
- IDI1 (isopentenyl-diphosphate delta isomerase 1)
- FADS2 (fatty acid desaturase 2)
- SCD (stearoyl-CoA desaturase)
- LSS (lanosterol synthase)
- TM7SF2 (transmembrane 7 superfamily member 2)
- CYP27A1 (cytochrome P450 family 27 subfamily A member 1)
- HMGCR (3-hydroxy-3-methylglutaryl-CoA reductase)
- MYLIP (myosin regulatory light chain interacting protein)
- CYP51A1 (cytochrome P450 family 51 subfamily A member 1)
- HMGCS1 (3-hydroxy-3-methylglutaryl-CoA synthase 1)
- LBR (lamin B receptor)
- NSDHL (NAD(P) dependent 3-beta-hydroxysteroid dehydrogenase NSDHL)
- ELOVL4 (ELOVL fatty acid elongase 4)
- ELOVL5 (ELOVL fatty acid elongase 5)
- FDPS (farnesyl diphosphate synthase)
- FDFT1 (farnesyl-diphosphate farnesyltransferase 1)
- ABCG1 (ATP binding cassette subfamily G member 1)
- SOAT1 (sterol O-acyltransferase 1)
- MSMO1 (methylsterol monooxygenase 1)
- ACSL4 (acyl-CoA synthetase long chain family member 4)
- SOAT2 (sterol O-acyltransferase 2)
- SREBF2 (sterol regulatory element binding transcription factor 2)
- DHCR24 (24-dehydrocholesterol reductase)
- FASN (fatty acid synthase)
- FADS1 (fatty acid desaturase 1)

Link: https://www.wikipathways.org/pathways/WP4718.html
